Organism: Homo sapiens
Source: miEAA, GO Annotations indirect mature

microRNAs (86):
- hsa-miR-101-3p
- hsa-miR-106b-5p
- hsa-miR-1252-5p
- hsa-miR-125a-3p
- hsa-miR-127-5p
- hsa-miR-128-3p
- hsa-miR-129-5p
- hsa-miR-1343-5p
- hsa-miR-1470
- hsa-miR-148a-5p
- hsa-miR-17-5p
- hsa-miR-186-5p
- hsa-miR-192-5p
- hsa-miR-20a-5p
- hsa-miR-20b-5p
- hsa-miR-214-5p
- hsa-miR-216a-3p
- hsa-miR-223-5p
- hsa-miR-2276-5p
- hsa-miR-26b-5p
- hsa-miR-27a-3p
- hsa-miR-27b-3p
- hsa-miR-29b-2-5p
- hsa-miR-302c-5p
- hsa-miR-3140-3p
- hsa-miR-3143
- hsa-miR-3147
- hsa-miR-3150a-3p
- hsa-miR-3153
- hsa-miR-3175
- hsa-miR-324-3p
- hsa-miR-326
- hsa-miR-335-5p
- hsa-miR-3681-3p
- hsa-miR-3913-3p
- hsa-miR-3934-5p
- hsa-miR-4310
- hsa-miR-433-3p
- hsa-miR-4425
- hsa-miR-4446-5p
- hsa-miR-4469
- hsa-miR-450a-1-3p
- hsa-miR-4640-3p
- hsa-miR-4645-3p
- hsa-miR-4667-3p
- hsa-miR-4668-5p
- hsa-miR-4755-5p
- hsa-miR-4779
- hsa-miR-485-5p
- hsa-miR-491-5p
- hsa-miR-5006-3p
- hsa-miR-519d-3p
- hsa-miR-525-3p
- hsa-miR-541-5p
- hsa-miR-543
- hsa-miR-548c-3p
- hsa-miR-568
- hsa-miR-574-5p
- hsa-miR-605-3p
- hsa-miR-6126
- hsa-miR-624-5p
- hsa-miR-625-5p
- hsa-miR-627-3p
- hsa-miR-642a-5p
- hsa-miR-659-3p
- hsa-miR-6733-5p
- hsa-miR-6739-5p
- hsa-miR-6763-5p
- hsa-miR-6787-3p
- hsa-miR-6796-3p
- hsa-miR-6804-5p
- hsa-miR-6825-5p
- hsa-miR-6859-3p
- hsa-miR-6867-5p
- hsa-miR-6887-3p
- hsa-miR-6892-3p
- hsa-miR-7106-5p
- hsa-miR-7157-5p
- hsa-miR-764
- hsa-miR-765
- hsa-miR-8068
- hsa-miR-92a-2-5p
- hsa-miR-92a-3p
- hsa-miR-93-5p
- hsa-miR-939-5p
- hsa-miR-98-5p

microRNA set: arrestin family protein binding (GO:1990763)
